Organism: Caenorhabditis elegans
Source: WormEnrichr library InterPro Domains 2019
Set type: genes whose proteins contain a domain or belong to a family

Genes (10):
- ifa-3 (Intermediate filament protein ifa-3)
- ifb-2 (Intermediate filament protein ifb-2)
- mua-6 (Intermediate filament protein ifa-2)
- ifd-1 (Intermediate filament protein ifd-1)
- ifa-4 (Intermediate filament protein ifa-4)
- ifc-2 (IF rod domain-containing protein;Intermediate Filament, C;Intermediate filament protein ifc-2)
- ifp-1 (Intermediate filament protein ifp-1)
- ifb-1 (Intermediate filament protein ifb-1)
- lmn-1 (Lamin-1)
- ifa-1 (Intermediate filament protein A;Intermediate filament protein ifa-1)

Set: Lamin tail domain
